Organism: Homo sapiens
Source: Harmonizome dataset HMDB Metabolites of Enzymes
Set type: metabolite
Association: protein-metabolite associations by manual literature curation
Measurement: association by literature curation

Genes (34):
CETP APOA1 APOA5 CEL LIPG LIPF MGLL MOGAT2 P4HB LPL CPT1B DGAT2 MOGAT3 CD36 LIPC CES1 PNLIPRP1 PNLIPRP2 LIPA PNLIP APOE CPT2 DGAT1 LIPE APOA4
APOB CPT1A APOC3 PLB1 MOGAT1 MTTP PNPLA4 SLC27A1 PNPLA3

Gene list: TG(20:4(5Z,8Z,11Z,14Z)/14:0/20:5(5Z,8Z,11Z,14Z,17Z))
Link: http://www.hmdb.ca/metabolites/HMDB54019
